Organism: Homo sapiens
Source: miEAA, MNDR precursor

microRNAs (54):
- hsa-let-7b
- hsa-let-7c
- hsa-let-7d
- hsa-let-7e
- hsa-let-7g
- hsa-let-7i
- hsa-mir-101-1
- hsa-mir-10b
- hsa-mir-1180
- hsa-mir-122
- hsa-mir-1236
- hsa-mir-1247
- hsa-mir-1287
- hsa-mir-1301
- hsa-mir-141
- hsa-mir-148b
- hsa-mir-182
- hsa-mir-194-1
- hsa-mir-196a-2
- hsa-mir-200a
- hsa-mir-200b
- hsa-mir-200c
- hsa-mir-21
- hsa-mir-210
- hsa-mir-223
- hsa-mir-24-1
- hsa-mir-24-2
- hsa-mir-29a
- hsa-mir-30a
- hsa-mir-30e
- hsa-mir-34c
- hsa-mir-370
- hsa-mir-372
- hsa-mir-373
- hsa-mir-375
- hsa-mir-429
- hsa-mir-433
- hsa-mir-486-1
- hsa-mir-511
- hsa-mir-525
- hsa-mir-545
- hsa-mir-582
- hsa-mir-589
- hsa-mir-600
- hsa-mir-611
- hsa-mir-619
- hsa-mir-627
- hsa-mir-629
- hsa-mir-635
- hsa-mir-641
- hsa-mir-654
- hsa-mir-662
- hsa-mir-769
- hsa-mir-9500

microRNA set: Liver neoplasms
